GO term: fatty acyl-[ACP] hydrolase activity
Species: Aspergillus nidulans FGSC A4
Database: Gene Ontology annotations
Description: Catalysis of the reaction: a fatty acyl-[ACP] + H2O = a fatty acid + H+ + holo-[acyl-carrier protein].
Identifier: GO:0016297
Synonyms: acyl-[acyl-carrier protein] hydrolase activity; acyl-[acyl-carrier-protein] hydrolase activity; acyl-ACP hydrolase activity; acyl-ACP thioesterase activity
Parent terms: is a thiolester hydrolase activity
Aspect: molecular function
Evidence codes: IEA electronic annotation

Genes annotated directly: enables, IEA (4):
- ANIA_07873 (tetrafunctional fatty acid synthase subunit atnM)
- ANIA_09408 (tetrafunctional fatty acid synthase subunit FAS1)
- pkiC
- stcK
